# tooth disease

Organism: Xenopus laevis
Source: Alliance of Genome Resources disease annotations
Evidence codes: IEA electronic annotation

A mouth disease located in the teeth.

Associated genes (6):
- ctbp1.L (C-terminal binding protein 1 L homeolog): implicated via orthology, IEA based on CTBP1 (Hsa)
- ctbp1.S (C-terminal binding protein 1 S homeolog): implicated via orthology, IEA based on CTBP1 (Hsa)
- fam20c.L (family with sequence similarity 20 member C L homeolog): implicated via orthology, IEA based on FAM20C (Hsa)
- fam20c.S (family with sequence similarity 20 member C S homeolog): implicated via orthology, IEA based on FAM20C (Hsa)
- satb1.L (SATB homeobox 1 L homeolog): implicated via orthology, IEA based on SATB1 (Hsa)
- satb1.S (SATB homeobox 1 S homeolog): implicated via orthology, IEA based on SATB1 (Hsa)

Further genes annotated to more specific terms (122):
pax9.L eda.S slc24a4.S kdf1.S enam.L il1b.L chsy1.L bcor.L nhs.S sp6.S dkk1.L gja1.L flnb.L rogdi.L antxr1.S eda.L ctsc.S slc24a4.L fgfr2.L nhs.L gja1.S dlx3.L edaradd.L chsy1.S ankrd11.S
fam20a.2.S ankrd11.L kdf1.L cnnm4.S ambn.S edar.L lamb3.S itgb6.L ikbkg.L col1a1.L gpr68.S lonp1.L atp6v1b2.L bmp4.L wdr72.L ambn.L fam20a.S fgfr3.L wnt10a.L vps4b.S gpr68.L tspear.L ctsc.L fam20a.L cdh1.S
polr3a.L sack1h.L gli3.L pth1r.S sack1h.S wnt10b.L lef1.S bmp4.S acp4.S gli3.S wnt10b.S alb.L evc2.L nfkbia.L bmp2.S mmp20.L dlx3.S lrp6.S msx1.S fgfr2.S amelx.L cdh1.L htr2a.S nfkbia.S edar.S
tp63.S tspear.S dkk1.S mmp9.S pitx2.S ptbp1.L col1a1.S bcor.S atp6v1b2.S fam20a.2.L antxr1.L sp6.L pth1r.L fgf10.S lrp6.L pex1.L fgfr3.S evc.L ptbp1.S shh.S alb.S lef1.L shh.L ltbp3.L brf1.L
htr2a.L rogdi.S bmp2.L edaradd.S pex1.S pitx2.L cnnm4.L mmp9.2.L ctnnd1.L fgf10.L mmp13.S tp63.L ssuh2.L il1b.S wnt10a.S brf1.S ltbp3.S polr3gl.L msx1.L amelx.S vps4b.L mmp9.2.S

Identifier: DOID:1091
Synonyms: teeth disease; tooth diseases
Parent terms: is a mouth disease; is a Stomatognathic Diseases
Child terms with annotated genes: cerebellofaciodental syndrome (2); primary failure of tooth eruption (2); teeth hard tissue disease (43); bruxism (2); Papillon-Lefevre disease (2); dentinogenesis imperfecta (2); Tooth Demineralization (6); Tooth Abnormalities (110)
